Organism: Homo sapiens
Source: Harmonizome dataset GO Biological Process Annotations 2025
Set type: biological process
Association: gene-biological process associations from curated gene annotations
Measurement: association by literature curation

Genes (10):
CASP1, CD84, DHX9, GBP5, GSDMD, IL10, NLRP12, NLRP9, TLR2, TLR9

Gene list: regulation of interleukin-18 production
Any process that modulates the frequency, rate, or extent of interleukin-18 production. (Gene Ontology, GO_0032661)
Link: http://amigo.geneontology.org/amigo/term/GO:0032661
